Phenotype: Plexiform neurofibroma
Species: Homo sapiens
Database: Human Phenotype Ontology gene annotations
Description: A neurofibroma in which Schwann cells proliferate inside the nerve sheath, producing an irregularly thickened, distorted, tortuous structure.
Identifier: HP:0009732
Parent terms: is a Neurofibroma

Genes with this phenotype in their diseases (2):
- NF1 (neurofibromin 1): neurofibromatosis-Noonan syndrome (OMIM:601321, 1/22); neurofibromatosis type 1 (OMIM:162200, 139/554); spinal neurofibromatosis (OMIM:162210, 1/5); 1 more
- MLH1 (mutL homolog 1): mismatch repair cancer syndrome 1 (OMIM:276300, 1/18)
